Gene set: negative regulation of kinase activity (GO:0033673)
Species: Caenorhabditis elegans
Database: WormEnrichr library GO Biological Process GeneRIF
Set type: genes linked to the term through PubMed papers that mention both

Genes (36):
- cat-2 (Biopterin-dependent aromatic amino acid hydroxylase family profile domain-containing protein;Tyrosine 3-monooxygenase)
- ccf-1 (CCR4-NOT transcription complex subunit 7)
- cdk-1 (Cyclin-dependent kinase 1)
- cdt-2 (WD_REPEATS_REGION domain-containing protein)
- cep-1 (Transcription factor cep-1)
- cki-1 (Cyclin-dependent kinase inhibitor 1)
- cki-2 (Cyclin-dependent kinase inhibitor domain-containing protein)
- cmk-1 (Calcium/calmodulin-dependent protein kinase type 1)
- daf-16 (Forkhead box protein O)
- dapk-1 (Death-associated protein kinase dapk-1;non-specific serine/threonine protein kinase)
- dpy-21 (Lysine-specific demethylase 9)
- egg-4 (Inactive protein-tyrosine phosphatase egg-4)
- egg-5 (Inactive protein-tyrosine phosphatase egg-5)
- fbf-1 (Fem-3 mRNA-binding factor 1)
- gld-1 (Female germline-specific tumor suppressor gld-1)
- gld-2 (Poly(A) RNA polymerase gld-2;polynucleotide adenylyltransferase)
- glr-1 (Glutamate receptor 1)
- hsf-1 (Heat shock transcription factor hsf-1)
- ire-1 (Serine/threonine-protein kinase;non-specific serine/threonine protein kinase)
- let-23 (Receptor tyrosine-protein kinase let-23;receptor protein-tyrosine kinase)
- let-7 (ncRNA)
- lgl-1 (Lethal giant larvae homologue 2 domain-containing protein)
- lin-1 (ETS domain-containing protein)
- lin-12 (lin-12/Notch intracellular domain)
- lipl-4 (Lipase lipl-4)
- mbk-2 (Dual specificity tyrosine-phosphorylation-regulated kinase mbk-2)
- pek-1 (Eukaryotic translation initiation factor 2-alpha kinase pek-1)
- pinn-1 (Peptidyl-prolyl cis-trans isomerase)
- sel-2 (Putative neurobeachin homolog)
- skn-1 (BZIP domain-containing protein;Protein skinhead-1)
- sorf-1 (Suppressor of organelle fusion 1)
- sorf-2 (Suppressor of organelle fusion 2)
- sydn-1 (Synaptic defective enhancer 1)
- vrk-1 (Serine/threonine-protein kinase VRK1)
- xbp-1 (X-box-binding protein 1)
- zfp-1 (Zinc finger protein zfp-1)
